GO term: atrioventricular valve morphogenesis
Species: Sus scrofa
Database: Gene Ontology annotations
Description: The process in which the structure of the atrioventricular valve is generated and organized.
Identifier: GO:0003181
Synonyms: AV valve morphogenesis
Parent terms: is a heart valve morphogenesis; part of atrioventricular valve development
Child terms with annotated genes: mitral valve morphogenesis (7); tricuspid valve morphogenesis (3); atrioventricular valve formation (5)
Aspect: biological process
Evidence codes: IEA electronic annotation

Genes annotated directly: involved in, IEA (4):
- HEYL (hes related family bHLH transcription factor with YRPW motif like)
- SLIT3 (slit guidance ligand 3)
- NOTCH1 (notch receptor 1)
- ZFPM1 (zinc finger protein, FOG family member 1)

Further genes annotated to more specific terms (8):
- SOX4 (SRY-box transcription factor 4)
- TWIST1 (twist family bHLH transcription factor 1)
- SMAD4 (SMAD family member 4)
- DCHS1 (dachsous cadherin-related 1)
- GATA4 (GATA binding protein 4)
- SMAD6 (SMAD family member 6)
- HEY2 (hes related family bHLH transcription factor with YRPW motif 2)
- ADAMTS19 (ADAM metallopeptidase with thrombospondin type 1 motif 19)
